Disease: Thrombocytopenia 2
Species: Rattus norvegicus
Database: Rat Genome Database disease ontology annotations
Identifier: DOID:9003390
Synonyms: ANKRD26-RELATED CONDITION; ANKRD26-RELATED DISORDERS; Helmerhorst Heaton Crossen syndrome; THC2; thrombocytopenia, autosomal dominant; thrombocytopenia, autosomal dominant, 2
Parent terms: is a chromosomal disease; is a thrombocytopenia; is a Chromosome Breakage
Evidence codes: ISO sequence orthology

Genes annotated directly (2):
- Ankrd26 (ankyrin repeat domain 26): ISO from OMIM; ISO from ClinVar PMID:17576681; ISO PMID:21467542
- Mastl (microtubule associated serine/threonine kinase-like): ISO from ClinVar PMID:25741868
